Organism: Homo sapiens
Source: DGIdb

Targets (8):
- SCN5A (sodium voltage-gated channel alpha subunit 5): blocker; ChEMBL, TEND, TdgClinicalTrial
- CYP2D6 (cytochrome P450 family 2 subfamily D member 6 (gene/pseudogene)): PharmGKB
- KDM4A (lysine demethylase 4A): DTC
- PLG (plasminogen): TTD
- ABCB1 (ATP binding cassette subfamily B member 1): PharmGKB
- CYP3A4 (cytochrome P450 family 3 subfamily A member 4): PharmGKB
- SCN9A (sodium voltage-gated channel alpha subunit 9): TdgClinicalTrial
- SCN4A (sodium voltage-gated channel alpha subunit 4): blocker; ChEMBL

Compound: RANOLAZINE
